PMC3092098__F1
Homo sapiens, Harmonizome dataset PFOCR Pathway Figure Associations 2023

The genes and pathways associated with Crohn's disease pathogenesis (Pathway Figure Optical Character Recognition, )

Study: PMC3092098
Link: https://pfocr.wikipathways.org/figures/PMC3092098__F1.html
Set type: pathway

Genes (14):
CARD9, CCL20, ICAM1, ICAM3, ICOS, ICOSLG, IL21, IL22, IL2RA, IRGM, MUC19, REL, TAGAP, TGFA
